# BIOCARTA_SPPA_PATHWAY

Organism: Homo sapiens
Source: MSigDB C2, Enrichment Map gene sets

Genes (14):
- F2 (coagulation factor II, thrombin)
- F2R (coagulation factor II thrombin receptor)
- F2RL3 (F2R like thrombin or trypsin receptor 3)
- HRAS (HRas proto-oncogene, GTPase)
- ITGB1 (integrin subunit beta 1)
- MAP2K1 (mitogen-activated protein kinase kinase 1)
- MAPK1 (mitogen-activated protein kinase 1)
- MAPK3 (mitogen-activated protein kinase 3)
- PLCB1 (phospholipase C beta 1)
- PRKCA (protein kinase C alpha)
- PRKCB (protein kinase C beta)
- PTGS1 (prostaglandin-endoperoxide synthase 1)
- RAF1 (Raf-1 proto-oncogene, serine/threonine kinase)
- SYK (spleen associated tyrosine kinase)
